Pituitary dwarfism
Homo sapiens, DisGeNET, all sources

UMLS: C0013338
Class: Disease or Syndrome

Score 0.3 or more (3):
- POU1F1 (POU class 1 homeobox 1)
- RNPC3 (RNA binding region (RNP1, RRM) containing 3)
- GHRHR (growth hormone releasing hormone receptor)

Score 0.1 to 0.3 (19):
GHRH, GHSR, CSHL1, NR5A1, GH1, GNRH1, GNRHR, KISS1, TACR3, TG, KISS1R, HESX1, SOX3, GLI2, LHX4, OTX2, PROP1, LHX3, IGF1

Score below 0.1, mostly text-mined (19):
- GHR (growth hormone receptor)
- IGFBP3 (insulin like growth factor binding protein 3)
- IGHD (immunoglobulin heavy constant delta)
- BTK (Bruton tyrosine kinase)
- PAX6 (paired box 6)
- PHEX (phosphate regulating endopeptidase X-linked)
- SLC20A1 (solute carrier family 20 member 1)
- ALB (albumin)
- MMUT (methylmalonyl-CoA mutase)
- POMC (proopiomelanocortin)
- PRL (prolactin)
- BRD2 (bromodomain containing 2)
- SHBG (sex hormone binding globulin)
- SOAT1 (sterol O-acyltransferase 1)
- SDS (serine dehydratase)
- FBXO8 (F-box protein 8)
- HGH1 (HGH1 cochaperone)
- FBRS (fibrosin)
- GPR101 (G protein-coupled receptor 101)
